# LIDOCAINE

Organism: Homo sapiens
Source: Harmonizome dataset DGIdb Drug Targets 2026
Set type: drug
Association: protein-drug associations by data aggregation and curation
Measurement: association by data aggregation

The monocarboxylic acid amide resulting from the formal condensation of N,N-diethylglycine with 2,6-dimethylaniline. (Chemical Entities of Biological Interest Ontology, CHEBI_6456)

Genes (16):
SLC1A1, MPO, SCN5A, SCN10A, SCN9A, SCN11A, BDNF, SCN7A, SCN3A, SCN4A, SCN2A, SCN8A, SCN1A, G6PD, CYP3A4, EGFR

Link: https://dgidb.org/results?searchType=drug&searchTerms=LIDOCAINE
